cellular response to leukemia inhibitory factor
Gallus gallus, Gene Ontology annotations

Any process that results in a change in state or activity of a cell (in terms of movement, secretion, enzyme production, gene expression, etc.) as a result of a leukemia inhibitory factor stimulus.

Identifier: GO:1990830
Synonyms: cellular response to CDF; cellular response to cholinergic differentiation factor
Parent terms: is a cellular response to cytokine stimulus; is a response to leukemia inhibitory factor
Aspect: biological process
Evidence codes: IEA electronic annotation

Genes annotated directly (3):
- MIR455 (microRNA 455): involved in, IEA
- SBNO2 (strawberry notch homolog 2): involved in, IEA
- HNRNPU (heterogeneous nuclear ribonucleoprotein U): involved in, IEA

Complexes and other annotated entities (2):
- Gga-Mir-455-v1_pre stem-loop: involved in, IEA
- Gga-Mir-455-v2_pre stem-loop: involved in, IEA
